Organism: Homo sapiens
Source: miEAA, GO Annotations indirect mature

microRNAs (377):
hsa-let-7a-5p hsa-let-7c-3p hsa-let-7c-5p hsa-let-7f-2-3p hsa-miR-100-5p hsa-miR-101-3p hsa-miR-103a-3p hsa-miR-106a-3p hsa-miR-106a-5p hsa-miR-106b-5p hsa-miR-1184 hsa-miR-1185-1-3p hsa-miR-1185-2-3p hsa-miR-1205 hsa-miR-1207-5p hsa-miR-1229-3p hsa-miR-1237-3p hsa-miR-1243 hsa-miR-1245b-3p hsa-miR-1248 hsa-miR-1249-5p hsa-miR-1253 hsa-miR-1257 hsa-miR-125a-5p hsa-miR-125b-2-3p
hsa-miR-1262 hsa-miR-1271-5p hsa-miR-1279 hsa-miR-128-3p hsa-miR-129-5p hsa-miR-1296-3p hsa-miR-1299 hsa-miR-1301-3p hsa-miR-1303 hsa-miR-130a-3p hsa-miR-130a-5p hsa-miR-130b-3p hsa-miR-1321 hsa-miR-133a-3p hsa-miR-133b hsa-miR-1343-3p hsa-miR-143-5p hsa-miR-144-3p hsa-miR-145-5p hsa-miR-1468-3p hsa-miR-148a-3p hsa-miR-148b-3p hsa-miR-149-3p hsa-miR-152-3p hsa-miR-154-5p
hsa-miR-155-5p hsa-miR-16-5p hsa-miR-17-3p hsa-miR-17-5p hsa-miR-181b-5p hsa-miR-182-5p hsa-miR-1825 hsa-miR-1827 hsa-miR-183-5p hsa-miR-1909-3p hsa-miR-1910-3p hsa-miR-192-5p hsa-miR-193a-5p hsa-miR-193b-3p hsa-miR-193b-5p hsa-miR-196b-5p hsa-miR-197-3p hsa-miR-199a-3p hsa-miR-199a-5p hsa-miR-199b-5p hsa-miR-19a-3p hsa-miR-19b-3p hsa-miR-200b-3p hsa-miR-200c-3p hsa-miR-202-5p
hsa-miR-203b-3p hsa-miR-205-3p hsa-miR-2053 hsa-miR-20a-5p hsa-miR-20b-5p hsa-miR-21-5p hsa-miR-215-5p hsa-miR-218-2-3p hsa-miR-218-5p hsa-miR-219a-1-3p hsa-miR-219a-2-3p hsa-miR-219b-3p hsa-miR-221-5p hsa-miR-223-3p hsa-miR-224-5p hsa-miR-23a-3p hsa-miR-23b-3p hsa-miR-23c hsa-miR-24-3p hsa-miR-2467-3p hsa-miR-25-3p hsa-miR-26b-5p hsa-miR-27a-3p hsa-miR-27b-3p hsa-miR-297
hsa-miR-301a-3p hsa-miR-301b-3p hsa-miR-30b-5p hsa-miR-31-5p hsa-miR-3143 hsa-miR-3144-5p hsa-miR-3148 hsa-miR-3152-3p hsa-miR-3153 hsa-miR-3155a hsa-miR-3155b hsa-miR-3158-5p hsa-miR-3159 hsa-miR-3163 hsa-miR-3173-3p hsa-miR-3188 hsa-miR-3191-3p hsa-miR-32-5p hsa-miR-3202 hsa-miR-323a-3p hsa-miR-331-3p hsa-miR-335-5p hsa-miR-337-3p hsa-miR-33a-3p hsa-miR-340-5p
hsa-miR-342-3p hsa-miR-34a-5p hsa-miR-34c-5p hsa-miR-3609 hsa-miR-3612 hsa-miR-3613-3p hsa-miR-3616-3p hsa-miR-363-3p hsa-miR-3654 hsa-miR-3657 hsa-miR-3660 hsa-miR-3663-5p hsa-miR-3666 hsa-miR-3668 hsa-miR-367-3p hsa-miR-3680-3p hsa-miR-3680-5p hsa-miR-3685 hsa-miR-3688-5p hsa-miR-371a-5p hsa-miR-371b-5p hsa-miR-372-5p hsa-miR-373-3p hsa-miR-373-5p hsa-miR-374a-5p
hsa-miR-374b-5p hsa-miR-374c-5p hsa-miR-375-3p hsa-miR-377-3p hsa-miR-377-5p hsa-miR-378a-5p hsa-miR-384 hsa-miR-3908 hsa-miR-3912-5p hsa-miR-3915 hsa-miR-3924 hsa-miR-3927-5p hsa-miR-3928-3p hsa-miR-3928-5p hsa-miR-3942-3p hsa-miR-3942-5p hsa-miR-409-3p hsa-miR-411-5p hsa-miR-412-3p hsa-miR-425-3p hsa-miR-4257 hsa-miR-4265 hsa-miR-4266 hsa-miR-4271 hsa-miR-4276
hsa-miR-4277 hsa-miR-4281 hsa-miR-429 hsa-miR-4295 hsa-miR-4296 hsa-miR-431-5p hsa-miR-4311 hsa-miR-4317 hsa-miR-4322 hsa-miR-4330 hsa-miR-4423-5p hsa-miR-4436b-5p hsa-miR-4455 hsa-miR-4464 hsa-miR-4474-3p hsa-miR-4476 hsa-miR-4491 hsa-miR-4499 hsa-miR-449a hsa-miR-449b-5p hsa-miR-4503 hsa-miR-450b-5p hsa-miR-4514 hsa-miR-4519 hsa-miR-4526
hsa-miR-4533 hsa-miR-454-3p hsa-miR-4633-5p hsa-miR-4652-5p hsa-miR-4657 hsa-miR-4660 hsa-miR-4669 hsa-miR-4672 hsa-miR-4692 hsa-miR-4695-5p hsa-miR-4697-3p hsa-miR-4701-3p hsa-miR-4703-5p hsa-miR-4712-3p hsa-miR-4716-3p hsa-miR-4716-5p hsa-miR-4725-3p hsa-miR-4725-5p hsa-miR-4728-5p hsa-miR-4731-3p hsa-miR-4732-3p hsa-miR-4739 hsa-miR-4747-5p hsa-miR-4748 hsa-miR-4756-5p
hsa-miR-4761-3p hsa-miR-4763-3p hsa-miR-4766-3p hsa-miR-4778-3p hsa-miR-4779 hsa-miR-4781-3p hsa-miR-4790-3p hsa-miR-4796-3p hsa-miR-4801 hsa-miR-483-5p hsa-miR-484 hsa-miR-491-5p hsa-miR-494-3p hsa-miR-496 hsa-miR-497-5p hsa-miR-499b-5p hsa-miR-501-3p hsa-miR-502-3p hsa-miR-5047 hsa-miR-507 hsa-miR-508-5p hsa-miR-5093 hsa-miR-5100 hsa-miR-511-5p hsa-miR-513b-3p
hsa-miR-5190 hsa-miR-5191 hsa-miR-5195-3p hsa-miR-5196-5p hsa-miR-5197-5p hsa-miR-519a-3p hsa-miR-519b-3p hsa-miR-519c-3p hsa-miR-519d-3p hsa-miR-520c-3p hsa-miR-526b-3p hsa-miR-539-5p hsa-miR-548ah-5p hsa-miR-548aj-5p hsa-miR-548au-3p hsa-miR-548aw hsa-miR-548az-5p hsa-miR-548e-5p hsa-miR-548f-5p hsa-miR-548g-5p hsa-miR-548p hsa-miR-548t-5p hsa-miR-548x-5p hsa-miR-557 hsa-miR-5580-3p
hsa-miR-5587-5p hsa-miR-5589-3p hsa-miR-561-3p hsa-miR-561-5p hsa-miR-567 hsa-miR-569 hsa-miR-5693 hsa-miR-5697 hsa-miR-576-3p hsa-miR-581 hsa-miR-584-5p hsa-miR-590-3p hsa-miR-592 hsa-miR-606 hsa-miR-6124 hsa-miR-6128 hsa-miR-6131 hsa-miR-615-3p hsa-miR-616-5p hsa-miR-622 hsa-miR-625-5p hsa-miR-644a hsa-miR-650 hsa-miR-6501-5p hsa-miR-6504-3p
hsa-miR-6509-3p hsa-miR-651-3p hsa-miR-6510-5p hsa-miR-6511a-5p hsa-miR-6512-3p hsa-miR-6515-5p hsa-miR-6516-3p hsa-miR-655-3p hsa-miR-665 hsa-miR-6720-5p hsa-miR-6721-5p hsa-miR-6722-3p hsa-miR-6733-5p hsa-miR-6736-5p hsa-miR-6739-5p hsa-miR-6754-3p hsa-miR-6768-5p hsa-miR-6771-5p hsa-miR-6780b-5p hsa-miR-6783-3p hsa-miR-6783-5p hsa-miR-6785-5p hsa-miR-6789-3p hsa-miR-6792-5p hsa-miR-6794-5p
hsa-miR-6796-3p hsa-miR-6797-5p hsa-miR-6798-5p hsa-miR-6801-5p hsa-miR-6804-5p hsa-miR-6806-3p hsa-miR-6806-5p hsa-miR-6808-5p hsa-miR-6809-5p hsa-miR-6810-5p hsa-miR-6815-3p hsa-miR-6830-5p hsa-miR-6832-5p hsa-miR-6837-3p hsa-miR-6843-3p hsa-miR-6847-5p hsa-miR-6848-3p hsa-miR-6849-3p hsa-miR-6856-3p hsa-miR-6868-3p hsa-miR-6868-5p hsa-miR-6869-5p hsa-miR-6876-5p hsa-miR-6883-5p hsa-miR-6891-5p
hsa-miR-6893-5p hsa-miR-744-3p hsa-miR-744-5p hsa-miR-758-5p hsa-miR-766-3p hsa-miR-766-5p hsa-miR-7847-3p hsa-miR-7849-3p hsa-miR-7852-3p hsa-miR-7973 hsa-miR-8068 hsa-miR-8073 hsa-miR-8084 hsa-miR-873-3p hsa-miR-873-5p hsa-miR-875-3p hsa-miR-885-5p hsa-miR-888-3p hsa-miR-891a-3p hsa-miR-92a-3p hsa-miR-92b-3p hsa-miR-93-5p hsa-miR-940 hsa-miR-941 hsa-miR-96-5p
hsa-miR-99a-5p hsa-miR-99b-5p

microRNA set: cellular response to leucine (GO:0071233)
